Organism: Homo sapiens
Source: TFLink, small- and large-scale evidence

Targets (2341):
AAGAB, AASDHPPT, AASS, ABCB1, ABCB7, ABCB8, ABCF1, ABCF3, ABHD10, ABHD17C, ABHD2, ABHD3, ACAA2, ACACB, ACAD9, ACADM, ACSL1, ACSM3, ACTMAP, ACTR2, ACTR3B, ACTR3C, ACYP1, ACYP2, ADAR,
ADD3, ADGRF1, ADI1, ADIPOR2, ADO, ADPGK, ADSS2, AGA, AGAP1, AGBL3, AGBL5, AGGF1, AGK, AGL, AGPAT1, AGPAT4, AGPAT5, AGPS, AGTPBP1, AHCYL1, AHCYL2, AHI1, AHSA1, AIDA, AIFM1,
AK2, AK9, AKAP1, AKAP12, AKAP13, AKAP19, AKAP9, AKIRIN2, AKR1C4, ALDH7A1, ALG1, ALG13, ALG14, ALG6, ALKBH2, ALKBH3, ALKBH8, ALOXE3, ALPK1, ALS2, AMBRA1, AMN1, AMPD2, ANAPC10, ANAPC15,
ANAPC5, ANAPC7, ANKAR, ANKRD13A, ANKRD13C, ANKRD31, ANKRD37, ANKS1B, ANKUB1, ANO10, ANO6, ANXA2, ANXA2R, AP1AR, AP1M1, AP2B1, AP3S2, APBB2, APBB3, APC, APEX2, APH1A, APIP, APOL3, APPL2,
ARB2A, ARF3, ARF4, ARGLU1, ARHGAP11A, ARHGAP26, ARHGAP32, ARHGAP5, ARHGDIG, ARHGEF28, ARIH1, ARL14EP, ARL16, ARL4A, ARL5A, ARL5B, ARL6, ARL6IP6, ARMC2, ARMC8, ARMH3, ARPC5, ARRDC4, ARSK, ASAH1,
ASAH2, ASB13, ASB8, ASCC2, ASCC3, ASTE1, ASXL2, ATAD5, ATE1, ATF7, ATF7-NPFF, ATF7IP, ATG10, ATG14, ATG2B, ATG4C, ATG5, ATP10B, ATP23, ATP2B1, ATP2C1, ATP5F1B, ATP5PB, ATP5PF, ATP5PO,
ATP6V0B, ATP6V0D1, ATP6V0E2, ATP6V1A, ATP6V1C1, ATP6V1F, ATP6V1G2, ATP6V1G2-DDX39B, ATP9B, ATR, ATRX, ATXN7L3B, AUH, AVL9, AZI2, B3GALT2, B3GALT5, B9D2, BACH1, BAG3, BBS2, BBS7, BBX, BCAR3, BCAS2,
BCAT1, BCCIP, BCDIN3D, BCKDHB, BCL10, BCL2L14, BCL2L15, BCLAF1, BET1, BIN3, BLM, BLOC1S4, BLOC1S5, BLOC1S5-TXNDC5, BLOC1S6, BLTP1, BLZF1, BMERB1, BNIP1, BNIP3L, BOD1, BOLA1, BORCS5, BPGM, BPHL,
BRAF, BRCA1, BRCA2, BRD2, BRI3BP, BRIX1, BROX, BSCL2, BTAF1, BTBD10, BTBD16, BTBD3, BTF3, BTN3A1, BTN3A2, BTRC, BUB1B, BUD13, C11orf71, C12orf43, C12orf76, C15orf61, C18orf21, C19orf44, C19orf48P,
C1D, C1GALT1C1, C1orf105, C1orf174, C1orf74, C21orf91, C2CD2, C2CD4A, C2orf69, C5orf34, C6orf89, C9orf72, CA5B, CAAP1, CABLES1, CABYR, CACNB2, CALCOCO1, CALM1, CALM2, CALM3, CALU, CAND1, CAPN7, CAPN8,
CAPRIN2, CAPS2, CAPZA2, CARD6, CARD8, CASD1, CASP10, CASP4, CAV2, CBFB, CBL, CBLB, CBLL1, CBR1, CBX5, CCAR2, CCDC107, CCDC120, CCDC121, CCDC125, CCDC126, CCDC127, CCDC14, CCDC150, CCDC167,
CCDC174, CCDC184, CCDC191, CCDC25, CCDC28A, CCDC30, CCDC51, CCDC59, CCDC66, CCDC71, CCDC80, CCDC82, CCDC86, CCDC90B, CCNA2, CCNB1, CCNG1, CCNH, CCNJ, CCNJL, CCNL1, CCNT1, CCT2, CCT6B, CCT8,
CD24, CD274, CD2AP, CD46, CDADC1, CDC14B, CDC16, CDC23, CDC25C, CDC37L1, CDC7, CDC73, CDCA3, CDCA7L, CDH11, CDHR3, CDK20, CDK5RAP1, CDK5RAP2, CDK8, CDKAL1, CDKN2B, CDV3, CEACAM1, CEBPZOS,
CELSR3, CEMIP, CENPA, CENPE, CENPF, CENPH, CENPQ, CENPW, CEP120, CEP162, CEP350, CEP41, CEP44, CEP63, CEP78, CEP83, CERS6, CERT1, CFAP418, CFAP58, CFAP68, CFAP69, CFAP70, CFAP96, CFDP1,
CFLAR, CFTR, CHAF1A, CHCHD2, CHCHD3, CHCHD5, CHD8, CHM, CHML, CHMP1B, CHMP3, CHMP7, CHORDC1, CHPF2, CHRNA7, CHST12, CHSY1, CIAO2A, CIP2A, CIPC, CIT, CKLF, CLASP2, CLCC1, CLDND1,
CLINT1, CLIP1, CLNK, CLNS1A, CLOCK, CLPX, CLTA, CLTCL1, CMSS1, CMTM6, CMTR1, CMTR2, CNGA4, CNIH1, CNOT1, CNOT10, CNOT12, CNOT2, CNTD1, CNTLN, CNTRL, COA4, COA6, COA7, COASY,
COBLL1, COG3, COG5, COG6, COL4A2, COMMD10, COMMD2, COMMD4, COMMD5, COMMD6, COMMD8, COPS2, COPS3, COPS5, COQ2, COQ5, COX10, COX16, COX17, COX18, COX20, COX5B, COX6A1, COX6C, COX7A2,
COX7C, COXFA4, CPAP, CPEB4, CPED1, CPLANE2, CRADD, CREBL2, CREBZF, CRNKL1, CROT, CRPPA, CRYZ, CS, CSDE1, CSNK1A1, CSNK1G3, CSPP1, CSTF2T, CTBS, CTNND1, CTSC, CTSS, CTTNBP2NL, CUL3,
CUL4B, CUTA, CWC15, CWC22, CWF19L2, CXCL1, CXCL8, CXXC4, CYBC1, CYCS, CYP2C18, CYP51A1, CYREN, CYTH1, DAB1, DAPK2, DARS1, DAXX, DBF4B, DBI, DBR1, DBT, DCAF10, DCAF13, DCBLD2,
DCK, DCP1B, DCP2, DCPH1, DCPS, DCTN2, DCTN3, DCTN4, DDC, DDHD1, DDIAS, DDX1, DDX23, DDX24, DDX39A, DDX39B, DDX3Y, DDX50, DDX52, DDX59, DDX60L, DEK, DENND2C, DENND4A, DEPDC1,
DEPDC1B, DET1, DFFA, DGUOK, DHCR24, DHDDS, DHFR, DHFR2, DHRS2, DHRS4, DHRS7B, DHX15, DHX35, DHX36, DHX40, DIAPH1, DIAPH3, DICER1, DIO1, DIP2C, DIP2C-AS1, DIS3L2, DLD, DLGAP4, DMKN,
DMTF1, DMXL1, DMXL2, DNAAF11, DNAAF3, DNAAF5, DNAAF9, DNAI7, DNAJA2, DNAJA4, DNAJB12, DNAJB9, DNAJC1, DNAJC10, DNAJC13, DNAJC19, DNAJC2, DNAJC3, DNAL4, DNTTIP2, DORIP1, DPH6, DPY30, DR1, DRC9,
DSCC1, DSE, DSG3, DST, DTD1, DTD2, DTWD1, DTWD2, DUSP11, DUSP23, DUSP28, DUSP6, DUT, DYNC1I2, DYNC1LI2, DYNC2I2, DYNLRB2, DYNLT3, E2F5, E2F7, EAF1, ECHDC1, ECPAS, EDC3, EEA1,
EED, EEF1A1, EEF1B2, EEF1E1, EEF1E1-BLOC1S5, EFCAB11, EFCAB6, EFHC1, EHF, EHHADH, EID1, EIF1AY, EIF2AK3, EIF2AK4, EIF2B2, EIF2B5, EIF3D, EIF3F, EIF3H, EIF4EBP2, EIF4G2, EIF4H, EIF5B, EIPR1, ELAC1,
ELMOD2, ELOA, ELP3, ELP4, EMC4, EMC7, EML6, ENO1, ENSA, ENTPD1, ENTPD4, ENTPD5, ENTPD7, EPB41L5, EPC2, EPM2A, EPM2AIP1, EPS8, ERAL1, ERBB2, ERCC5, ERGIC2, ERH, ERI1, ERI3,
ERMARD, ERO1B, ERRFI1, ERVK3-1, ESCO2, ESD, ESYT1, ETFA, ETFBKMT, ETNK1, ETV1, EXD2, EXOC4, EXOSC2, EXOSC8, EXOSC9, EXPH5, EXTL2, EXTL3, F11R, F3, FADS1, FAM111A, FAM114A2, FAM117A,
FAM117B, FAM135A, FAM13A, FAM149B1, FAM161B, FAM162A, FAM168A, FAM174A, FAM174B, FAM185A, FAM193B, FAM204A, FAM217B, FAM219B, FAM47E, FAM53C, FAN1, FANCC, FANCM, FAR2, FARSA, FASTKD2, FASTKD3, FBL, FBXL17,
FBXL19, FBXO15, FBXO16, FBXO28, FBXO38, FBXO4, FBXW11, FBXW8, FCHO2, FDXACB1, FEM1B, FER, FERMT1, FGGY, FH, FHIP1B, FHIT, FIP1L1, FIRRM, FKBP14, FKBP1A, FKBP3, FKTN, FLAD1, FMC1,
FMN1, FMO5, FNDC3A, FOCAD, FOXJ3, FOXM1, FOXN2, FOXRED2, FPGT, FRK, FRMD4B, FRRS1, FRS2, FRYL, FSAF1, FSIP1, FTSJ3, FUNDC1, FUZ, FYCO1, FYRD1, FZD6, G2E3, G3BP2, GAB1,
GABRE, GALK2, GALNT3, GANC, GARNL3, GATB, GBE1, GBP1, GCA, GCC1, GCC2, GCFC2, GCLC, GCNT3, GDAP1, GDF15, GDI2, GEMIN8, GFM1, GFOD1, GFPT1, GHITM, GIMAP2, GINS3, GIT2,
GLCCI1, GLCE, GLG1, GLIPR1L2, GLMP, GLRX, GLS, GLYCTK, GM2A, GMCL1, GMFB, GMNN, GNL2, GNS, GOLGA5, GOLGB1, GOLIM4, GOLPH3L, GOPC, GORASP2, GOSR1, GPA33, GPATCH2, GPATCH2L, GPATCH3,
GPATCH4, GPATCH8, GPBP1L1, GPI, GPR155, GPR158, GPR176, GPRC5B, GRAMD1C, GRB14, GRHL2, GSAP, GSDMB, GSPT1, GSTO1, GSTP1, GTF2A1, GTF2B, GTF2F1, GTF2F2, GTF2H1, GTF3A, GTF3C1, GTF3C2, GTPBP10,
GTPBP8, GUF1, GULP1, GXYLT1, H1-5, H2AC21, H2AZ1, H2BC4, H2BC9, H3-3A, H3C1, H4C1, HACE1, HACL1, HAUS6, HAVCR2, HDAC2, HDAC4, HDAC9, HEATR3, HEATR5A, HEATR6, HEPH, HERC1, HERC4,
HERPUD2, HEXA, HEXD, HHLA2, HIBADH, HIBCH, HIF1A, HIF1AN, HIKESHI, HILPDA, HINT1, HIPK1, HLA-DMA, HMGA2, HMGB2, HMGCR, HMGCS2, HMGN3, HMGN5, HMGXB3, HMGXB4, HNF4A, HNRNPA1, HNRNPC, HNRNPUL1,
HOMER1, HOXD3, HPGD, HS3ST1, HSD17B2, HSD17B4, HSPA13, HSPA8, HSPA9, HSPBAP1, HSPH1, HUS1, HUWE1, HYAL3, HYI, IBTK, ICA1, ICE1, ICE2, IDH3B, IER5, IFI27L2, IFIH1, IFNAR1, IFRD1,
IFT172, IFT46, IFT56, IFT57, IFT70A, IFT70B, IFT74, IGF2R, IGFL2, IGHMBP2, IL18, IL20RA, IL20RB, IL23A, ILF2, IMMP2L, IMP4, IMPACT, IMPDH1, INCENP, ING1, ING3, ING4, INO80, INO80B,
INO80B-WBP1, INPP1, INPP5F, INSIG2, INTS2, INTS3, INTS4, INTS6, IP6K2, IPO8, IRAG2, IRAK4, IREB2, IRF6, ISOC1, ITFG2, ITGA2, ITGB1, ITGB5, ITK, ITM2B, ITPRID2, IVD, IVNS1ABP, IWS1,
JKAMP, JRK, JRKL, JTB, KANK1, KANSL1, KANSL2, KAT7, KATNA1, KBTBD3, KBTBD6, KBTBD7, KBTBD8, KCNK1, KCTD20, KCTD6, KDM3A, KDM4C, KDM5A, KHDC1, KHDC4, KIAA1217, KIAA1586, KIF18A, KIF18B,
KIF20B, KIF23, KIF27, KIF2A, KIF2C, KIFAP3, KITLG, KLF7, KLHDC10, KLHL20, KLHL25, KLHL28, KNL1, KNSTRN, KRR1, KRT10, KRT10-AS1, KTI12, KYAT3, L2HGDH, LACC1, LACTB, LAMA2, LAMB3, LAPTM4A,
LARP4, LARS1, LCA5L, LCMT2, LCOR, LEKR1, LEMD2, LEMD3, LETMD1, LIAT1, LIG4, LIMA1, LIN37, LIN7C, LLPH, LMAN1, LMAN2, LMBR1, LMBRD1, LMLN, LMO7, LNP1, LNPK, LNX1, LOC441493,
LPAR6, LPCAT4, LRIF1, LRIG2, LRP10, LRRC23, LRRC28, LRRC36, LRRC47, LRRC61, LRRC66, LRRC8D, LRRCC1, LRRIQ3, LSM3, LSM5, LSM6, LSM8, LTN1, LUC7L2, LUC7L3, LYPLA1, LYPLA2, LYPLAL1, LYRM7,
LYSMD3, LZTFL1, M6PR, MAD2L1, MAGOHB, MAK, MAL2, MALSU1, MALT1, MAN2A1, MANEA, MANSC1, MAP1A, MAP3K12, MAP3K13, MAP3K7, MAPDA, MAPK6, MAPKBP1, MARS2, MAST4, MB21D2, MBD2, MBIP, MBOAT2,
MBP, MCC, MCCC2, MCF2L, MCM10, MCM3, MCMDC2, MCTS1, MCU, MDH1B, MDM4, ME1, ME3, MECOM, MED21, MED24, MED27, MED6, MED7, MED8, MEF2C, MEIG1, MEIS2, MESD, MEST,
METAP2, METTL13, METTL14, METTL15, METTL17, METTL2A, METTL2B, METTL3, METTL9, MFAP1, MFAP3, MFAP3L, MFN1, MGAT1, MGME1, MGST3, MIA3, MICOS10, MICOS10-NBL1, MICU2, MIEF1, MIER1, MINDY2, MINPP1, MIOS,
MIP, MIPOL1, MIS18BP1, MIX23, MKKS, MKLN1, MKS1, MLH1, MMAA, MMAB, MMADHC, MMS22L, MNS1, MOGS, MON2, MPZL2, MR1, MRPL1, MRPL15, MRPL16, MRPL19, MRPL24, MRPL27, MRPL3, MRPL33,
MRPL36, MRPL42, MRPL44, MRPL46, MRPL52, MRPL53, MRPS11, MRPS14, MRPS15, MRPS18A, MRPS21, MRPS23, MRPS30, MRPS33, MRPS35, MRTFB, MRTO4, MSANTD4, MSH5, MSRA, MTAP, MTERF1, MTFR1, MTG2, MTHFD2L,
MTHFS, MTHFSD, MTMR10, MTMR2, MTMR6, MTMR9, MTPN, MTR, MTRF1L, MTRR, MTUS1, MTX3, MUL1, MUTYH, MVB12A, MVK, MYCBP, MYL11, MYL12A, MYNN, MYO10, MYO19, MYO1D, MYO5C, MYO9A,
MYRFL, MZF1, N4BP1, N4BP2L2, NAA35, NAA50, NAA80, NACA, NADK2, NAF1, NAGPA, NAIF1, NAMPT, NAPEPLD, NARF, NAT9, NBEAL1, NBR1, NCAPD2, NCAPG2, NCKAP5L, NCOA7, NCSTN, NDC1, NDEL1,
NDRG3, NDUFA5, NDUFA9, NDUFAF1, NDUFAF2, NDUFAF4, NDUFAF6, NDUFB6, NDUFB8, NDUFB9, NDUFC2, NDUFC2-KCTD14, NDUFS4, NDUFS5, NDUFS6, NEDD1, NEDD4, NEDD8, NEDD8-MDP1, NEIL3, NEK11, NEK9, NEMP1, NFE2L2, NFIB,
NFKBIL1, NFKBIZ, NFXL1, NFYC, NGDN, NGLY1, NHLRC1, NIPAL1, NIPAL2, NIPSNAP3A, NKIRAS2, NLK, NMD3, NMI, NNT, NOAZFP, NOD1, NOL11, NOL8, NONO, NOP53, NOPCHAP1, NOS1AP, NOS3, NOSIP,
NPC1, NPHP1, NPM1, NPNT, NPRL2, NPTN, NR1D1, NR1H3, NR1I2, NR3C1, NRBP1, NRDC, NRDE2, NRF1, NSMAF, NSMCE3, NSUN3, NSUN4, NSUN5, NSUN6, NT5C3A, NT5DC1, NTPCR, NUBP1, NUBPL,
NUCKS1, NUDC, NUDCD3, NUDT12, NUDT15, NUDT16, NUDT5, NUF2, NUMA1, NUP107, NUP133, NUP153, NUP155, NUP43, NUP54, NUP58, NUS1, NXPE3, NXT2, OASL, OAZ2, OBI1, OCIAD1, ODAD4, ODF2L,
OGA, OGFOD3, OGT, OLA1, OMA1, OPA1, OPA3, OPTN, ORC2, ORC5, ORMDL3, OS9, OSBP, OSBPL10, OSBPL1A, OSCP1, OSGIN2, OSTC, OTULIN, OVOL2, OXA1L, OXSM, PAAF1, PAAT, PABIR1,
PABPN1, PACRGL, PAFAH1B2, PALLD, PALS1, PAN2, PANK2, PANK3, PARP11, PARP4, PARP6, PAXBP1, PC, PCBD1, PCBP2, PCLAF, PCLO, PCM1, PCNP, PCNX4, PDCD4, PDCD7, PDE3B, PDE4B, PDE4D,
PDE7A, PDHB, PDHX, PDLIM5, PDP1, PDS5B, PDSS1, PDXP, PEF1, PELI1, PELP1, PEX1, PEX11A, PEX12, PEX13, PEX2, PEX5, PFDN1, PFKFB1, PFKFB2, PFKM, PFN2, PGAP3, PGAP4, PGBD2,
PGGT1B, PGM2L1, PHACTR4, PHAX, PHF12, PHF14, PHF20L1, PHIP, PHKB, PIAS1, PICALM, PIERCE2, PIF1, PIGA, PIGF, PIGK, PIGM, PIGT, PIK3C2B, PIK3C3, PIKFYVE, PIN4, PINX1, PIP4K2C, PIP4P1,
PIP5K1A, PIP5K1B, PIPOX, PKM, PLA2G2A, PLBD1, PLCB1, PLCXD2, PLEKHA1, PLEKHA8, PLEKHJ1, PLEKHM3, PLGRKT, PLK2, PLPP6, PLRG1, PLS1, PLS3, PLSCR4, PNISR, PNN, PNPLA4, PNPLA8, PNPO, PNPT1,
POC1B, POC1B-GALNT4, POGK, POLDIP2, POLI, POLL, POLM, POLQ, POLR3A, POLR3B, POMGNT2, PON1, PON2, PON3, PPFIA4, PPFIBP1, PPIB, PPIG, PPIH, PPIL1, PPM1B, PPM1G, PPP1CC, PPP1R12A, PPP1R3D,
PPP2CA, PPP2R2A, PPP3CB, PPP4R1, PPP4R3A, PPP4R3B, PPP6C, PPTC7, PRCC, PRCP, PRDM2, PRDM4, PRDX1, PRDX3, PRDX5, PRH1, PRKAA1, PRKAB1, PRKCE, PRKCI, PRMT9, PRP4K, PRPF18, PRPF38B, PRR13,
PRR19, PRR4, PRR5L, PRRC1, PRRC2A, PRRC2C, PRRG2, PSD4, PSMA3, PSMA4, PSMB1, PSMB5, PSMB9, PSMC1, PSMC6, PSMD14, PSMD6, PSMD7, PSMD8, PSMF1, PSTK, PTGES3, PTMA, PTPN4, PTPRK,
PTPRR, PTS, PUM3, PWP1, PWWP2A, PYROXD1, PYURF, QNG1, QRSL1, R3HCC1L, R3HDM2, RAB11A, RAB14, RAB17, RAB18, RAB29, RAB32, RAB33B, RAB3C, RAB3GAP2, RAB4A, RAB5A, RABGAP1L, RABGEF1, RABGGTA,
RABGGTB, RABL3, RACGAP1, RAD1, RAD21, RAD50, RAD51AP2, RAD54B, RAET1E, RAG2, RALA, RALGAPB, RAMAC, RAN, RANBP17, RAP1B, RAPGEF6, RASA1, RASAL2, RASSF6, RBBP4, RBBP5, RBBP9, RBKS, RBL2,
RBM12B, RBM19, RBM22, RBM26, RBM41, RBM47, RBMX2, RBMXL1, RBSN, RC3H2, RCHY1, RDH10, RDM1, REEP3, REG4, RESF1, RFC3, RFT1, RFWD3, RGS2, RGS20, RHBDD1, RHBDD2, RHEBL1, RIMOC1,
RIOK2, RIPK2, RLF, RLIG1, RLIM, RMDN1, RMI2, RMP64, RNASE11, RNF11, RNF111, RNF141, RNF145, RNF185, RNF186, RNF19A, RNF20, RNF220, RNF227, RNF25, RNF41, RNF43, RNF5, RNF6, RNGTT,
RPA3, RPE, RPF1, RPF2, RPGRIP1L, RPIA, RPL15, RPL18, RPL22, RPL27, RPL27A, RPL34, RPL35A, RPL36A, RPL36A-HNRNPH2, RPL37A, RPL4, RPL7, RPLP1, RPN1, RPRD1A, RPS15A, RPS17, RPS18, RPS20,
RPS27, RPS27A, RPS27L, RPS29, RPS3A, RPS4Y1, RPS6, RPS6KC1, RPS8, RPUSD2, RRAGA, RRP15, RSL24D1, RSPH4A, RSRC1, RSRP1, RTCB, RTL6, RTL8A, RTN4, RTRAF, RTTN, RUBCN, RUSC2, RUVBL1,
RWDD1, RWDD2A, RXYLT1, S100P, SAMD4A, SAMTOR, SAP18, SAP30, SARS1, SAXO6, SAYSD1, SC5D, SCAF1, SCAND1, SCAP, SCAPER, SCFD1, SCFD2, SCLY, SCML1, SCN5A, SCOC, SCP2, SCYL2, SCYL3,
SDAD1, SDCBP, SDCCAG8, SDHA, SDHAF3, SDR39U1, SEC11C, SEC14L1, SEC16B, SEC22A, SEC22B, SEC23B, SEC23IP, SEC24A, SEC24C, SEC24D, SEC61A1, SEC61G, SECISBP2L, SEL1L, SELENOH, SELENOP, SELENOS, SELENOT, SEM1,
SEMA3C, SEMG1, SENP1, SENP7, SENP8, SEPHS1, SERAC1, SERF2, SERINC1, SERINC3, SERPINB1, SERPINB8, SESN3, SETD4, SETD7, SETD9, SETDB1, SETDB2, SF3A2, SF3B1, SF3B4, SFSWAP, SFT2D1, SFT2D2, SFT2D3,
SGK2, SGO2, SH2D4A, SH2D5, SH3BGRL, SH3BGRL2, SH3BP5L, SH3D19, SH3GLB1, SH3RF2, SHBG, SHC4, SHLD3, SIDT1, SIK3, SIKE1, SIN3A, SKA1, SKAP1, SKAP2, SKIC2, SKIC8, SKP1, SLAIN2, SLC10A5,
SLC11A2, SLC15A2, SLC16A10, SLC16A13, SLC17A5, SLC19A2, SLC25A12, SLC25A13, SLC25A21, SLC25A25, SLC25A3, SLC25A36, SLC25A46, SLC27A5, SLC30A7, SLC30A9, SLC33A1, SLC35A4, SLC35A5, SLC35B1, SLC35B3, SLC35B4, SLC35E3, SLC35F5, SLC35H1,
SLC36A4, SLC38A1, SLC38A12, SLC38A6, SLC39A10, SLC39A13, SLC39A8, SLC39A9, SLC44A1, SLC49A4, SLC5A6, SLC60A2, SLC67A2, SLC7A7, SLC9B1, SLF1, SLMAP, SLPI, SLTM, SLU7, SLX4IP, SLX9, SMAD2, SMAGP, SMAP1,
SMAP2, SMARCA2, SMARCAL1, SMARCE1, SMC3, SMG5, SMG8, SMIM10L1, SMIM12, SMIM15, SMIM26, SMIM30, SMIM31, SMIM8, SMLR1, SMTN, SMUG1, SMYD2, SNAPC1, SND1, SNF8, SNRNP27, SNRNP48, SNRPA, SNRPA1,
SNRPB2, SNX1, SNX10, SNX12, SNX14, SNX18, SNX19, SNX24, SNX30, SNX5, SOCS4, SOD2, SORT1, SOX7, SP110, SP8, SPAG16, SPAG9, SPATA20, SPATA4, SPATA6L, SPATS2L, SPC25, SPDL1, SPG11,
SPHK2, SPIN2B, SPINK6, SPMIP4, SPOP, SPOPL, SPRY1, SPTY2D1, SRA1, SRBD1, SRD5A3, SREK1, SRFBP1, SRP19, SRP54, SRSF1, SRSF10, SRSF4, SRSF5, SS18L2, SSB, SSBP1, SSPN, SSR3, ST3GAL4,
ST7, ST7L, STAM2, STAMBP, STAMBPL1, STARD3NL, STAT1, STING1, STK11IP, STK25, STK3, STK36, STK38L, STK39, STMN1, STMP1, STON2, STPG2, STPG4, STRAP, STRIP1, STX12, STX19, STX7, SUB1,
SUCLG1, SUCO, SULT1C2, SULT6B1, SUMO1, SUN2, SUPT20H, SYN2, SYNE2, SYNGAP1, SYNJ1, SYNJ2BP, SYNJ2BP-COX16, SYNPO2, SYP, SYPL1, SYT1, SZRD1, TACO1, TAF13, TAF1A, TAF1B, TAF4B, TAF5, TAF7,
TAMM41, TAOK1, TAOK3, TARBP2, TAS2R14, TASOR2, TASP1, TATDN1, TBC1D15, TBC1D19, TBC1D22B, TBC1D32, TBC1D4, TBC1D5, TBC1D7, TBC1D8B, TBCK, TBP, TC2N, TCAIM, TCEANC, TCEANC2, TCF12, TDG, TDO2,
TDP1, TDP2, TDRD3, TEAD1, TERF1, TESK2, TEX10, TEX2, TFAM, TFG, TFRC, TGFBR2, TGFBRAP1, TGIF1, TGOLN2, THAP6, THBS1, THEM4, THG1L, THUMPD3, TICAM2, TICRR, TIGD2, TIMM10, TIMM21,
TIMM44, TIMM8B, TIMMDC1, TIPARP, TIPIN, TIPRL, TK1, TK2, TLN2, TLNRD1, TM2D2, TM4SF4, TM7SF3, TM9SF2, TM9SF3, TM9SF4, TMA7, TMBIM6, TMCC1, TMCO1, TMCO6, TMED2, TMED3, TMED7, TMED9,
TMEM106B, TMEM109, TMEM126A, TMEM139, TMEM144, TMEM14B, TMEM161B, TMEM165, TMEM167A, TMEM17, TMEM181, TMEM209, TMEM216, TMEM232, TMEM243, TMEM248, TMEM267, TMEM268, TMEM272, TMEM33, TMEM39A, TMEM41B, TMEM59, TMEM67, TMEM69,
TMEM79, TMEM87A, TMEM9, TMF1, TMLHE, TMSB4X, TMX1, TMX3, TNFRSF19, TNIP1, TNKS, TNKS2, TNNI3K, TNPO3, TNRC6B, TNS2, TOB1, TOE1, TOGARAM1, TOMM20, TOMM34, TOMM40, TOMM40L, TOMM7, TOP3A,
TP53, TP53BP1, TPGS1, TPGS2, TPK1, TPRG1, TPRKB, TRABD2A, TRAP1, TRAPPC12, TRDMT1, TRIM2, TRIM23, TRIM24, TRIM34, TRIM35, TRIM37, TRIM4, TRIP11, TRIQK, TRMT10A, TRMT11, TRMT112, TRMT5, TROAP,
TRPC4AP, TSC22D1, TSEN15, TSEN2, TSG101, TSGA10, TSLIG1, TSLIG3A, TSLIG3B, TSNAX, TSNAX-DISC1, TSPAN12, TSPAN13, TSPAN8, TSPYL4, TSR2, TTBK2, TTC1, TTC13, TTC14, TTC17, TTC23, TTC32, TTC39C, TTC8,
TTF1, TUBA1B, TUBE1, TWF1, TXK, TXNDC15, TXNDC9, TXNIP, TXNL1, TXNL4A, TXNRD1, TYW2, UACA, UBA5, UBA6, UBAC1, UBAP2L, UBC, UBE2B, UBE2N, UBE2S, UBE2T, UBE2V1, UBE3A, UBE3C,
UBE4A, UBFD1, UBL7, UBLCP1, UBQLN1, UBR1, UBR2, UBTD2, UCHL3, UFC1, UFL1, UFM1, UGT1A6, UGT2B7, UHMK1, ULK4, UMPS, UNC13B, UNC45A, UNC50, UPF2, UQCR10, UQCRB, UQCRC2, UQCRFS1,
URB1, USF1, USP1, USP11, USP16, USP28, USP3, USP30, USP32, USP5, USP53, USP8, UTP11, UTP23, UTP25, UTS2B, UXT, VAC14, VAMP3, VAPA, VBP1, VCPIP1, VCPKMT, VDR, VEPH1,
VGLL3, VMA12, VMA22, VPS33B, VPS37B, VPS37C, VPS39, VPS50, VRK2, VRK3, VTA1, VTI1A, VWA3B, VWDE, WARS1, WARS2, WASHC3, WASHC4, WBP11, WDR11, WDR19, WDR31, WDR33, WDR35, WDR36,
WDR4, WDR44, WDR48, WDR5, WDR7, WDR73, WDR77, WDR89, WHAMM, WIPF2, WLS, WNK1, WRAP53, WWP1, XPA, XPO6, XPOT, XRCC2, XRCC4, XRCC5, XRN2, YBX3, YEATS2, YEATS4, YIPF1,
YIPF4, YIPF5, YJU2, YLPM1, YTHDC1, YWHAZ, ZBED5, ZBED8, ZBED8L, ZBTB17, ZBTB24, ZBTB43, ZBTB44, ZC2HC1C, ZC3H12D, ZC3H13, ZC3H14, ZC3H3, ZC3H4, ZC3HAV1, ZCCHC17, ZDHHC12, ZDHHC21, ZFAND6, ZFAT,
ZFP1, ZFP37, ZFP69B, ZFYVE1, ZFYVE19, ZHX3, ZKSCAN3, ZMAT2, ZMIZ2, ZMYM1, ZMYM4, ZMYM6, ZMYND8, ZNF106, ZNF14, ZNF143, ZNF148, ZNF16, ZNF165, ZNF185, ZNF19, ZNF197, ZNF2, ZNF202, ZNF207,
ZNF212, ZNF215, ZNF217, ZNF219, ZNF224, ZNF226, ZNF23, ZNF239, ZNF24, ZNF25, ZNF250, ZNF26, ZNF292, ZNF302, ZNF317, ZNF322, ZNF324B, ZNF326, ZNF333, ZNF33B, ZNF35, ZNF354B, ZNF37A, ZNF384, ZNF391,
ZNF397, ZNF438, ZNF460, ZNF48, ZNF484, ZNF500, ZNF518A, ZNF546, ZNF561, ZNF574, ZNF585B, ZNF594, ZNF609, ZNF619, ZNF620, ZNF624, ZNF684, ZNF691, ZNF7, ZNF749, ZNF774, ZNF780A, ZNF780B, ZNF782, ZNF787,
ZNF789, ZNF823, ZNF827, ZNF830, ZRANB2, ZSCAN16, ZSCAN2, ZSCAN21, ZSCAN25, ZSCAN26, ZSCAN29, ZSCAN30, ZSCAN31, ZSCAN5A, ZSCAN9, ZWILCH

Transcription factor: HOXA2 (homeobox A2)
